Organism: Mus musculus
Source: Alliance of Genome Resources disease annotations
Evidence codes: IEA electronic annotation

Associated genes (1):
- Pnpla6 (patatin-like phospholipase domain containing 6): implicated via orthology, IEA based on PNPLA6 (Hsa)

Disease: Laurence-Moon syndrome
A syndrome characterized by pituitary dysfunction, childhood onset ataxia, peripheral neuropathy, spastic paraplegia, and chorioretinopathy that has material basis in homozygous or compound heterozygous mutation in the PNPLA6 gene on chromosome 19p13.2.
Identifier: DOID:1930
Synonyms: LNMS
Parent terms: is a autosomal recessive disease; is a hypothalamic disease; is a syndrome; is a Multiple Abnormalities
